Organism: Homo sapiens
Source: Enrichr library ClinVar 2025
Set type: genes associated with a disease
Resource: https://www.ncbi.nlm.nih.gov/clinvar/

Genes (19):
AARS2, CARS2, ELAC2, FARS2, GTPBP3, LYRM4, MARS2, MRPL3, MRPS16, MTFMT, MTRFR, NARS2, PNPT1, RMND1, RTEL1, TARS2, TRMT5, TUFM, VARS2

Set: COMBINED OXIDATIVE PHOSPHORYLATION DEFECT
